# ATE1

Organism: Homo sapiens
Source: Harmonizome dataset Pathway Commons Protein-Protein Interactions
Set type: interacting protein
Association: protein-protein associations from low-throughput or high-throughput protein-protein interaction data
Measurement: association by data aggregation

arginyltransferase 1. This gene encodes an arginyltransferase, an enzyme that is involved in posttranslational conjugation of arginine to N-terminal aspartate or glutamate residues. Conjugation of arginine to the N-terminal aspartate or glutamate targets proteins for ubiquitin-dependent degradation. Alternative splicing results in multiple transcript variants. [provided by RefSeq, Dec 2013] (NCBI Entrez Gene Database, 11101)

Genes (80):
- SMG6 (SMG6 nonsense mediated mRNA decay factor)
- CBX1 (chromobox 1)
- AGGF1 (angiogenic factor with G-patch and FHA domains 1)
- ZNF16 (zinc finger protein 16)
- POGZ (pogo transposable element derived with ZNF domain)
- POLR3A (RNA polymerase III subunit A)
- SEH1L (SEH1 like nucleoporin)
- UBC (ubiquitin C)
- H4C6 (H4 clustered histone 6)
- MYCBP2 (MYC binding protein 2)
- ZNF283 (zinc finger protein 283)
- PRKDC (protein kinase, DNA-activated, catalytic subunit)
- CBX3 (chromobox 3)
- POLA2 (DNA polymerase alpha 2, accessory subunit)
- MAGED4 (MAGE family member D4)
- EHD1 (EH domain containing 1)
- NUP98 (nucleoporin 98 and 96 precursor)
- XRCC6 (X-ray repair cross complementing 6)
- NUP88 (nucleoporin 88)
- SF3A2 (splicing factor 3a subunit 2)
- SART1 (spliceosome associated factor 1, recruiter of U4/U6.U5 tri-snRNP)
- HSP90B1 (heat shock protein 90 beta family member 1)
- WDR75 (WD repeat domain 75)
- MPST (mercaptopyruvate sulfurtransferase)
- WDR24 (WD repeat domain 24)
- FAF1 (Fas associated factor 1)
- ZNF460 (zinc finger protein 460)
- VHL (von Hippel-Lindau tumor suppressor)
- UFD1 (ubiquitin recognition factor in ER associated degradation 1)
- SUV39H1 (SUV39H1 histone lysine methyltransferase)
- NUP214 (nucleoporin 214)
- PRIM2 (DNA primase subunit 2)
- ADNP (activity dependent neuroprotector homeobox)
- NSL1 (NSL1 component of MIS12 kinetochore complex)
- ZNF8 (zinc finger protein 8)
- CBX5 (chromobox 5)
- SMU1 (SMU1 DNA replication regulator and spliceosomal factor)
- RBM8A (RNA binding motif protein 8A)
- SF3A3 (splicing factor 3a subunit 3)
- CS (citrate synthase)
- PRIM1 (DNA primase subunit 1)
- POLR3E (RNA polymerase III subunit E)
- TJP1 (tight junction protein 1)
- NUP42 (nucleoporin 42)
- POLR3H (RNA polymerase III subunit H)
- ARMC8 (armadillo repeat containing 8)
- NUP93 (nucleoporin 93)
- LRIF1 (ligand dependent nuclear receptor interacting factor 1)
- SMARCA4 (SWI/SNF related BAF chromatin remodeling complex subunit ATPase 4)
- POTEE (POTE ankyrin domain family member E)
- RAE1 (ribonucleic acid export 1)
- TRIM28 (tripartite motif containing 28)
- NUP188 (nucleoporin 188)
- CHD5 (chromodomain helicase DNA binding protein 5)
- CHD3 (chromodomain helicase DNA binding protein 3)
- MAP1B (microtubule associated protein 1B)
- PRKACA (protein kinase cAMP-activated catalytic subunit alpha)
- TJP2 (tight junction protein 2)
- PRKD3 (protein kinase D3)
- CHD4 (chromodomain helicase DNA binding protein 4)
- COPS6 (COP9 signalosome subunit 6)
- WDR59 (WD repeat domain 59)
- PRKD2 (protein kinase D2)
- ZNF280D (zinc finger protein 280D)
- WDR26 (WD repeat domain 26)
- SF3A1 (splicing factor 3a subunit 1)
- KPNA4 (karyopherin subunit alpha 4)
- DDX19B (DEAD-box helicase 19B)
- PABIR2 (PABIR family member 2)
- H3-4 (H3.4 histone, cluster member)
- H2AC7 (H2A clustered histone 7)
- POLR3B (RNA polymerase III subunit B)
- CHAMP1 (chromosome alignment maintaining phosphoprotein 1)
- ZNF670 (zinc finger protein 670)
- NUP62 (nucleoporin 62)
- ZNF552 (zinc finger protein 552)
- POLA1 (DNA polymerase alpha 1, catalytic subunit)
- COPS8 (COP9 signalosome subunit 8)
- MIOS (meiosis regulator for oocyte development)
- CHM (CHM Rab escort protein)

Link: http://www.ncbi.nlm.nih.gov/gene/11101
